Organism: Mus musculus
Source: MSigDB 2026.2.Mm, Mammalian Phenotype Ontology

Members (36):
Sox8, Bcr, Asah1, Prf1, Zscan10, Pilra, Unc93b1, Trex1, Tyk2, Barx1, Wdr45, Abcg5, Pcmt1, Rnf168, Slc5a10, Arv1, Ube3c, Uaca, Phf7, Dhtkd1, Rab27a, Cdipt, Cirbil, Bbs4, Hyal2,
Prss12, Tysnd1, Tomm6, Hoxc13, Immt, Lrig3, Prdx1, Cul9, Stx11, Gprc5c, Lyz2

Gene list: MP_ABNORMAL_CIRCULATING_LACTATE_DEHYDROGENASE_LEVEL
abnormal blood level of the tetrameric enzyme that, along with the coenzyme NAD+, catalyzes the interconversion of lactate and pyruvate; measurements of circulating levels are used clinically as a diagnostic indicator of tissue breakdown, some forms of cancer or particular infection types
Exact source: MP:0011970
